# abnormal vestibular ganglion morphology

Organism: Mus musculus
Source: Mouse Genome Informatics, Mammalian Phenotype annotations of single-gene genotypes

any structural anomaly of the group of neurons associated with the vestibular part of the eighth cranial nerve that are involved in equilibration

Genes whose perturbation gives this phenotype (12):
- Arsa (arylsulfatase A): Arsa<tm1Gie>/Arsa<tm1Gie> PMID:8962139
- Atf2 (activating transcription factor 2): Atf2<tm1Glm>/Atf2<tm1Glm> PMID:8538792
- Bdnf (brain derived neurotrophic factor): Bdnf<tm1Jae>/Bdnf<tm1Jae> PMID:12620975; Bdnf<tm1Lfr>/Bdnf<tm1Lfr> PMID:8137432; Bdnf<tm1(Ntf3)Pern>/Bdnf<tm1(Ntf3)Pern> PMID:12620975
- Grxcr1 (glutaredoxin, cysteine rich 1): Grxcr1<pi>/Grxcr1<pi> PMID:13336002
- Man2b1 (mannosidase 2, alpha B1): Man2b1<tm1Psa>/Man2b1<tm1Psa> PMID:16014715
- Mcoln3 (mucolipin 3): Mcoln3<Va>/Mcoln3<+>; Mcoln3<Va>/Mcoln3<Va>
- Ntrk2 (neurotrophic tyrosine kinase, receptor, type 2): Ntrk2<tm1Bbd>/Ntrk2<tm1Bbd> PMID:7588071
- Otop1 (otopetrin 1): Otop1<tlt>/Otop1<tlt> PMID:12524184
- Pou4f1 (POU domain, class 4, transcription factor 1): Pou4f1<tm1Nat>/Pou4f1<tm1Nat> PMID:11493560
- Scube1 (signal peptide, CUB domain, EGF-like 1): Scube1<tm1Rbya>/Scube1<tm1Rbya> PMID:18303018
- Slc9a1 (solute carrier family 9 (sodium/hydrogen exchanger), member 1): Slc9a1<swe>/Slc9a1<swe> PMID:9335342
- Tfap2a (transcription factor AP-2, alpha): Tfap2a<tm1Will>/Tfap2a<tm1Will> PMID:8622766

Further genes annotated to more specific terms (12):
- Gabrb3 (GABRB3, gamma-aminobutyric acid type A receptor subunit beta 3)
- Slitrk6 (SLIT and NTRK-like family, member 6)
- Myo6 (myosin VI)
- Pax2 (paired box 2)
- Kcnj10 (potassium inwardly-rectifying channel, subfamily J, member 10)
- Myo7a (myosin VIIA)
- Eya1 (EYA transcriptional coactivator and phosphatase 1)
- Ntrk3 (neurotrophic tyrosine kinase, receptor, type 3)
- Ntf5 (neurotrophin 5)
- Pou4f3 (POU domain, class 4, transcription factor 3)
- Hoxa1 (homeobox A1)
- Tbx10 (T-box 10)

Identifier: MP:0002856
Synonyms: abnormal Scarpa ganglion; abnormal vestibular ganglia morphology; abnormal vestibular ganglion of the vestibulocochlear (VIII) nerve
Parent terms: is a abnormal cranial ganglia morphology
Child terms with annotated genes: small vestibular ganglion (11); vestibular ganglion degeneration (4); absent vestibular ganglion (1)
